Cell type: Neural cell, Brain
Species: Mus musculus
Database: CellMarker 2.0
Cell Ontology: CL:0002319
Papers: Single-Cell Transcriptomic Analyses of the Developing Meninges Reveal Meningeal Fibroblast Diversity and Function. Developmental cell 2020 (PMID 32634398)
Tissue: Brain
Condition: normal

Marker genes (1):
- Tubb3 (tubulin, beta 3 class III): experiment (PMID 32634398)
